Gene set: HP_INCOORDINATION
Species: Homo sapiens
Database: MSigDB 2026.2.Hs, Human Phenotype Ontology
Description: Incoordination. A deficit in coordination of muscle movements. Coordination is defined as the orchestrated movement of multiple body parts as required to accomplish intended actions, like walking. []
Exact source: HP:0002311

Members (178):
AASS, ABCA2, ABCD1, ACTA1, ADGRV1, AFF2, ALMS1, APC2, ARL6, ATP1A3, ATP7B, ATP9A, ATXN10, ATXN8, ATXN8OS, BBS1, BMPR1B, BSCL2, CACNA1A, CAMTA1, CARS1, CCDC28B, CDC42BPB, CHAMP1, CPA6,
CPLX1, CREBBP, CUX1, CXCR4, DARS2, DCC, DCX, DLK1, DMPK, DNAL4, DYRK1A, EBF3, EED, EEF1A2, EEF2, ELN, ELP1, EP300, ERCC4, EZH2, FBXO22, FGF13, FKRP, FMR1, FOCAD,
FOXP2, FXN, GABRA1, GABRD, GABRG2, GALT, GCDH, GCH1, GDAP1, GJB1, GMPPB, GNB5, GNE, GRID2, HCN1, HERC2, HEXB, HLA-DQB1, HLA-DRB1, HSD17B10, HTT, HUWE1, JPH1, KBTBD13, KCNA1,
KCND3, KCNQ2, KDM6B, KLHL41, LARGE1, LMBRD1, LRRC7, LYST, LZTFL1, MAGEL2, MCCC1, MED13L, MEG3, MFN2, MKRN3, MLXIPL, MMACHC, MORC2, MPV17, MSL2, MTFMT, MTHFR, MTR, MTRFR, MYPN,
NAA20, NADK2, NEB, NIPA1, NIPA2, NKX2-1, NOP56, NPAP1, NSD1, NTN1, PANK2, PCDH19, PDE2A, PDHX, PIEZO2, PMPCA, POGZ, POMT1, POMT2, PPP2R2B, PPP2R5C, PRNP, PRRT2, PWAR1, PWRN1,
RAD51, RAI1, RDH11, RFC4, RNF168, RNU12, RNU2-2, RORA, RPIA, RRP12, RTL1, SBF2, SCN1A, SCN1B, SCN2A, SCN8A, SCN9A, SET, SIM1, SIN3A, SLC18A2, SLC25A15, SLC2A3, SLC30A10, SLC32A1,
SLC6A8, SLC9A6, SNORD115-1, SNORD116-1, SPG21, SPG7, SPTBN2, STX1B, SYNGAP1, TANGO2, TBC1D23, TBC1D24, TCF20, TCF4, TGM6, THG1L, TINF2, TPM2, TPM3, TPR, TRANK1, TTC19, TUBG1, TXN2, VCP,
VPS13A, YWHAG, ZEB2
